Organism: Bos taurus
Source: Gene Ontology annotations
Aspect: biological process
Evidence codes: IEA electronic annotation; ISS sequence or structural similarity

Genes annotated directly (4):
- CEP120 (centrosomal protein 120): involved in, ISS; IEA
- CEP135 (centrosomal protein 135): involved in, IEA
- CEP295 (centrosomal protein 295): involved in, IEA
- TREM2 (triggering receptor expressed on myeloid cells 2): involved in, IEA

Further genes annotated to more specific terms (115):
GCK, INS, OAZ2, C2CD5, TPR, FRMD4A, PRKD1, CIB1, UCN3, CLN3, TRIM28, HCLS1, CHP1, ANG, TMED10, MLXIPL, GPLD1, EFCAB7, POFUT3, NLGN2, LOC786363, BLK, ADCY8, ANKRD1, TGFB2,
ATP2C1, ZFAND1, GCG, TRPM5, GHRH, NNAT, WRAP53, HDAC3, CEP290, HRAS, EFNA5, PDZK1, APOE, CHP2, MLLT6, XPO4, POFUT4, PDX1, PIK3R2, DNM1L, PPID, IER3IP1, RFX6, OAZ3, AKT1,
CAMK1, ECT2, JUP, IGF1, GPER1, OR51E2, CACNG4, ERBB2, RACK1, C1QTNF3, F2RL1, PCM1, ICE1, CACNA2D1, FYN, PTPN22, CEP131, CNST, SFN, TCAF1, PRKCD, SIRT6, CDH1, PCNT, BAIAP3,
GOLPH3L, ZC3H12A, MIEF2, ZPR1, PIK3R1, EP300, ARF6, RXRA, PGRMC1, PTPN23, TGFB1, ABCG1, TARDBP, AKAP5, KIF20B, RAC1, MYO18A, MFF, OAZ1, FGG, KCNB1, GHRL, ITGB1BP1, EDEM1, NEUROD1,
BAG3, YWHAE, IRS2, PPP3CB, TMEM97, ACSL3, LEP, MCU, ABCC8, B3GAT3, EDEM2, RIPOR1, RBM22, PRR5L, NR1H4

GO term: positive regulation of establishment of protein localization
Any process that activates or increases the frequency, rate or extent of establishment of protein localization.
Identifier: GO:1904951
Synonyms: positive regulation of establishment of protein localisation; positive regulation of protein positioning; positive regulation of protein recruitment; up regulation of establishment of protein localisation; up regulation of establishment of protein localization; up regulation of protein positioning
Parent terms: is a positive regulation of biological process; is a regulation of establishment of protein localization
Regulates: positively regulates establishment of protein localization
Child terms with annotated genes: positive regulation of protein transport (103); positive regulation of protein targeting to membrane (12); positive regulation of establishment of protein localization to telomere (1)
